# PMC8310889-41392 2021 606 MOESM1 ESM.docx-4-SETBP1 SETBP1

Organism: Homo sapiens
Source: Enrichr library Rummagene transcription factors
Set type: gene sets mined from supplementary tables of open-access papers
Resource: https://rummagene.com/

Genes (12):
SETD2 SF1 SF3B1 SH2B3 SOCS1 SRSF2 STAG1 STAG2 STAT3 SUZ12 TAL1 TCF3

Study: PMC8310889
